# TE-1

Organism: Homo sapiens
Source: Enrichr library DepMap CRISPR GeneDependency CellLines 2023
Set type: genes whose CRISPR knockout reduces the fitness of a cancer cell line
Resource: https://depmap.org/

Genes (238):
OR4C46, EMC4, UNC50, ATP5ME, CEPT1, CCDC51, KLHL11, USP18, PEX2, YPEL1, PPIH, WDR26, PC, LIN54, HMGN1, EIF5B, LMNA, EMC1, NFE2L3, TUFM, TUBB4B, MIX23, DERL2, CTC1, TEAD4,
NAMPT, ITGB1, DDA1, UBE2V1, ALDOC, SPATA31A7, TSC22D2, ATXN10, CACNB3, NCDN, C9orf78, NSUN4, SLC39A10, RNF168, ITGA3, VPS52, TEN1, PALB2, MRPL16, ATP23, TAF1D, CACYBP, ZNHIT1, MARCHF9, FIS1,
WAPL, MED7, MRPS27, ENSA, SLC4A7, FBLIM1, GOLGA8N, DCTN1, THRAP3, DCAF15, PXN, PEX6, TMEM167A, GET1, LRRC37B, SLIRP, KRTCAP2, LARP4, SNRNP48, HAPSTR1, PPP1R1A, HEXIM1, CA5A, KRAS, CYB5B,
PEX5, PEX10, AGAP2, TRIT1, MYBL2, MRPL24, TIMM8A, IDH3A, OR6C6, PDCL3, DHX30, C12orf56, TUBG2, PAQR6, TWF1, AHCYL1, PRUNE1, ACOX1, PRRC2A, CAND1, PTTG1, CNOT7, ACSL3, TMEM41B, COA5,
UBE2H, CASC3, NUDT16L1, STARD7, TAFAZZIN, SLC25A5, NUTM2A, SOWAHC, MRPL12, KRT18, CBX1, MTHFD1, GOLGA8R, LST1, DNAJC13, MRPL3, RICTOR, COX6C, ZBTB39, NUP58, LCE3A, PARL, TMX2, PIK3CA, CLK2,
SFTA2, PARS2, MRPL18, NDE1, COG4, COX5B, SPAG5, TEFM, NAF1, SMARCA4, TACC3, TAF6L, RGP1, CTNNA1, GART, LSM14A, TPRKB, PEX1, ZNF143, SDHAF2, TLN1, NDUFA13, MRPL50, CNN2, SREBF1,
TNFRSF8, DDN, PEX26, UBE2Z, CHD8, LGALS9B, ILK, RNF41, CTNND1, CPAMD8, AGAP9, PEX13, GOLGA6L6, METTL17, MRPL23, ARPC2, HSD17B4, SETDB1, CDC25A, HJV, PLEKHM1, CAMLG, RNF25, HAPLN2, CCDC12,
MRPL58, TBL1XR1, MRPL19, MRPL44, H2AC7, INTS15, TAPT1, AKR1B15, MRPL46, HSPA13, KMT5B, C18ORF21, KRTAP5-3, DNLZ, TOR2A, CWC25, KDSR, OR4D9, BRMS1, MRPS31, SCYL1, ZNF593, TRAPPC13, VTI1B, MAEA,
PEX14, PFAS, KIF14, GSDMA, DUXA, HAP1, MRPS6, MT1G, FAF2, MT2A, DNAJA1, VPS4A, STAG2, BRCA2, CNOT2, ARID2, POLR1G, INHBE, POLR3D, KRTAP5-1, BRD2, LIN37, ATP5PO, YIPF5, HK2,
FOXM1, ABCD1, UBA6, CMC1, TMEM242, PRDM10, IER3IP1, C1QBP, ZC3H13, BIRC6, EPOP, MRPS7, PPP6R3
